# Cannabis use

Organism: Homo sapiens
Source: Enrichr library DisGeNET
Set type: genes associated with a disease
Resource: https://www.disgenet.org

Genes (9):
- ADGRL4 (adhesion G protein-coupled receptor L4)
- BDNF (brain derived neurotrophic factor)
- CNR1 (cannabinoid receptor 1)
- CNR2 (cannabinoid receptor 2)
- COMT (catechol-O-methyltransferase)
- DRD4 (dopamine receptor D4)
- GABRA2 (gamma-aminobutyric acid type A receptor subunit alpha2)
- NCAM1 (neural cell adhesion molecule 1)
- SLC6A4 (solute carrier family 6 member 4)
